# periaqueductal grey

Organism: Mus musculus
Source: Alliance of Genome Resources curated wild-type expression
Aspect: anatomical structure

Genes expressed here (44):
- Dmrtb1 (DMRT-like family B with proline-rich C-terminal, 1): (TS28, RNA in situ) PMID:41630050; (TS26, RNA in situ) PMID:41630050
- Sema4f (sema domain, immunoglobulin domain (Ig), TM domain, and short cytoplasmic domain): (TS28, RNA in situ) PMID:21945643; (TS26, RNA in situ) PMID:21945643; 2 more
- Gprin1 (G protein-regulated inducer of neurite outgrowth 1): (TS27, RNA in situ) PMID:18729205; (TS25, RNA in situ) PMID:18729205
- Slc17a5 (solute carrier family 17 (anion/sugar transporter), member 5): (TS28, immunohistochemistry) PMID:16023578
- Cul5 (cullin 5): (TS27, knock-in reporter) PMID:30269386; (TS28, knock-in reporter) PMID:30269386; 1 more
- Gfra1 (glial cell line derived neurotrophic factor family receptor alpha 1): (TS28, RNA in situ) PMID:37298722
- Pou4f2 (POU domain, class 4, transcription factor 2): (TS26, immunohistochemistry) PMID:8876243
- Pou4f1 (POU domain, class 4, transcription factor 1): (TS26, immunohistochemistry) PMID:8876243
- Podxl (podocalyxin-like): (TS28, RNA in situ) PMID:15661640; (TS27, RNA in situ) PMID:15661640
- Rack1 (receptor for activated C kinase 1): (TS28, immunohistochemistry) PMID:16414032
- Penk (preproenkephalin): (TS28, RNA in situ) PMID:37298722
- Slc17a8 (solute carrier family 17 (sodium-dependent inorganic phosphate cotransporter), member 8): (TS28, RNA in situ) PMID:37298722
- H2-M3 (histocompatibility 2, M region locus 3): (TS27, RNA in situ) PMID:26040564
- Ahi1 (Abelson helper integration site 1): (TS28, immunohistochemistry) PMID:18785627
- Gpr139 (G protein-coupled receptor 139): (TS26, RNA in situ) PMID:16378626
- Bmp7 (bone morphogenetic protein 7): (TS28, knock-in reporter) PMID:28238550
- En2 (engrailed 2): (TS28, RNA in situ) PMID:2907320; (TS25, RNA in situ) PMID:2454212; 2 more
- Id4 (inhibitor of DNA binding 4): (TS28, RNA in situ) PMID:37298722
- Bmp4 (bone morphogenetic protein 4): (TS28, knock-in reporter) PMID:28238550; (TS28, RNA in situ) PMID:28238550
- Sv2a (synaptic vesicle glycoprotein 2a): (TS27, immunohistochemistry) PMID:23937191; (TS26, immunohistochemistry) PMID:23937191; 1 more
- Adora2b (adenosine A2b receptor): (TS28, knock-in reporter) PMID:28238550
- Tnk2 (tyrosine kinase, non-receptor, 2): (TS26, RNA in situ) PMID:16750431; (TS27, RNA in situ) PMID:16750431; 2 more
- Six3 (sine oculis-related homeobox 3): (TS27, RNA in situ) PMID:15973738
- Gad1 (glutamate decarboxylase 1): (TS26, RNA in situ) PMID:22627282
- Oprm1 (opioid receptor, mu 1): (TS28, RT-PCR) PMID:32381649
- Cbln2 (cerebellin 2 precursor protein): (TS26, RNA in situ) PMID:37298722
- En1 (engrailed 1): (TS27, immunohistochemistry) PMID:19940436; (TS28, RNA in situ) PMID:2907320; 3 more
- Rgs4 (regulator of G-protein signaling 4): (TS28, RNA in situ) PMID:37298722
- Trerf1 (transcriptional regulating factor 1): (TS28, RNA in situ) PMID:12556907
- Epha5 (Eph receptor A5): (TS28, RNA in situ) PMID:19326470; (TS28, knock-in reporter) PMID:19326470
- Barhl2 (BarH like homeobox 2): (TS27, RNA in situ) PMID:14998930
- Trh (thyrotropin releasing hormone): (TS26, RNA in situ) PMID:37298722
- Mirlet7d (microRNA let7d): (TS27, RNA in situ) PMID:31653921
- Tal1 (T cell acute lymphocytic leukemia 1): (TS26, RNA in situ) PMID:22627282
- Rln3 (relaxin 3): (TS28, RNA in situ) PMID:33055197
- Lingo1 (leucine rich repeat and Ig domain containing 1): (TS28, immunohistochemistry) PMID:18186492; (TS27, immunohistochemistry) PMID:18186492
- Dmrt2 (doublesex and mab-3 related transcription factor 2): (TS28, RNA in situ) PMID:41630050; (TS26, RNA in situ) PMID:41630050
- Nrp1 (neuropilin 1): (TS26, RNA in situ) PMID:37298722
- Nos1 (nitric oxide synthase 1, neuronal): (TS27, immunohistochemistry) PMID:22262671; (TS26, immunohistochemistry) PMID:22262671
- Ezr (ezrin): (TS26, RNA in situ) PMID:15465499
- Fos (Fos proto-oncogene, AP-1 transcription factor subunit): (TS27, immunohistochemistry) PMID:33504846; (TS26, immunohistochemistry) PMID:33504846
- Map1b (microtubule-associated protein 1B): (TS28, RNA in situ) PMID:28238550
- Adam11 (a disintegrin and metallopeptidase domain 11): (TS28, RNA in situ) PMID:12088751
- Kctd4 (potassium channel tetramerisation domain containing 4): (TS28, RNA in situ) PMID:37298722

Identifier: EMAPA:32781
Synonyms: midbrain periaqueductal grey
Parent terms: part of midbrain
